Kinase: LMTK3 (lemur tail kinase 3)
Species: Homo sapiens
Database: KEA3, STRING library
Content: functional partners from STRING

Associated proteins (522):
A1BG-AS1, ABCA2, ABCA3, ABCG4, ABHD8, ABLIM2, ACAP3, ACTL6B, ADAM11, ADAP1, ADCY5, ADORA1, AGAP2, AGRN, AIFM3, ANKRD24, ANKRD34A, APC2, APLP1, AQP4, ARHGAP33, ARHGAP39, ARHGEF25, ARVCF, ASIC1,
ASIC2, ASIC3, ASPDH, ASPHD1, ASPNAT, ATP1A3, ATP2B2, ATP2B3, ATP6V1G2, B4GALNT4, BARHL1, BCAN, BEGAIN, BRINP1, BRINP2, BRSK1, BRSK2, BSN, C1orf35, C1QL1, C1QL2, C1QTNF4, C2CD4C, C6orf136, CA10,
CA11, CACNA1B, CACNA1I, CACNG3, CACNG7, CADM2, CADM3, CADM4, CALY, CAMK2N2, CAMKV, CAMSAP3, CARNS1, CASKIN1, CBLN1, CBLN3, CBLN4, CCDC184, CCK, CDH22, CDK11A, CDK11B, CDK20, CDK5R1, CDK5R2,
CDK8, CELF3, CELSR2, CELSR3, CEND1, CEP170B, CERS1, CHADL, CHD5, CHD8, CHGA, CHIC1, CHIC2, CHRM1, CHRNA4, CHRNB2, CHST1, CKMT1A, CKMT1B, CLEC2L, CLSTN3, CLVS2, CNIH2, CNTN2, CNTNAP4,
COG4, CPLX1, CPLX2, CPLX3, CPNE6, CPNE9, CPT1B, CPT1C, CRACDL, CRACR2B, CRHR1, CRTAC1, CSNK1G3, CSPG5, CTNND2, CTXN1, CTXN3, CUEDC2, CYTH2, DCLK1, DDN, DDR1, DDR2, DDX5, DIRAS1,
DLG4, DLGAP2, DLGAP3, DMTN, DNM1, DSCAML1, DUSP8, DXO, EEF1A2, EFCAB5, ELAVL3, ELFN2, ENHO, EPHA1, EPHA2, EPHA4, EPHA5, EPHA6, EPHB6, ERICH1, ESR1, EVI5L, F2RL1, FA2H, FAIM2,
FAM131B, FAM131C, FAM163B, FAM171A2, FAM219A, FAM43B, FBLL1, FBXL16, FBXL19, FBXO2, FBXO25, FBXO41, FER, FGFR3, FGFRL1, FKRP, FLT4, FMR1, FOXO3, FREM2, FREM3, FRG2C, FXR1, FXYD7, GABBR1,
GABRA1, GABRA6, GABRD, GABRG1, GABRG2, GALNT9, GDAP1L1, GDF1, GFAP, GGT7, GJC2, GLI4, GNAO1, GNG13, GNG3, GOLGA7B, GPR158, GPR162, GPR62, GPRIN1, GRB2, GRIA2, GRIK3, GRIK5, GRIN1,
GRIN2C, GRM5, HAPLN2, HAPLN4, HCN2, HERC1, HID1, HIPK4, HLA-DQB2, HOOK2, HOXB7, HPCA, HPCAL4, HR, HRH3, HS3ST4, HTR1A, HTR5A, ICAM5, IGSF21, INPP4B, INPP5J, INSR, INSRR, IQSEC2,
IQSEC3, ITGA5, JAKMIP3, JPH3, JPH4, KCNA1, KCNC1, KCNC3, KCNE1, KCNF1, KCNH3, KCNJ4, KCNJ9, KCNK4, KCNK9, KCNQ2, KCNT1, KIF1A, KIF5A, KIF5C, KIF6, KIFC2, KISS1R, KLC2, KLK6,
KNDC1, KRTAP5-2, LCNL1, LGI3, LGI4, LHFPL4, LINGO1, LMTK1, LMTK2, LRFN2, LRFN3, LRRC14, LRRC24, LRRC4B, LRRC73, LRRTM1, LRTM2, LY6H, LYNX1, MAG, MAGEE2, MAP3K10, MAP3K7CL, MAP6D1, MAPK1,
MAPK10, MAPK11, MAPK3, MAPK4, MAPK8IP1, MAPK8IP2, MAPRE3, MASTL, MGAT5B, MIR1199, MMD2, MPPED1, MST1R, MT3, MTSS2, MYC, MYT1, NACAD, NAP1L2, NCAN, NCDN, NDRG4, NECAB2, NEFL, NEFM,
NEUROD6, NGB, NGEF, NLGN2, NOXA1, NPTXR, NR1H2, NRBP2, NRGN, NRXN2, NSMF, NTRK2, NTRK3, NTSR2, NUP210, NUP210L, NXPH1, NXPH3, NYAP1, OLFM1, OLFM2, OLFM3, OLIG1, OLIG2, OPALIN,
OPCML, OPRL1, OTUD7A, PABPC1L2B, PACSIN1, PANK2, PANX2, PAQR6, PBK, PCDH8, PCDHGB1, PCIF1, PCP4L1, PCSK1N, PDIA2, PDIK1L, PDZD4, PELP1, PF4, PHKG1, PHKG2, PHYHIP, PIANP, PITPNM3, PLCH2,
PLEKHB1, PLK5, PLXNB3, PNCK, PNMA3, PNMA8B, PODXL2, POGZ, PPFIA3, PPP1R11, PPP1R1B, PPP2R2C, PRDM15, PRKAR1B, PRKCG, PRKCZ, PRR18, PRR35, PRRT1, PSD, PSD2, PTK7, PTPN1, PTPN2, PTPN5,
PXDC1, RAB11FIP1, RAB3A, RAB6B, RAP1GAP, RAPGEFL1, RASD2, RASGEF1C, RBBP8, RBFOX1, RELL2, REV3L, RGS7BP, RGS8, RHBDL1, RHPN1, RIMS3, RIMS4, RIT2, RNF112, RNF208, RORA, ROS1, RPRML, RSBN1L,
RTN4R, RUNDC3A, RYK, SACK1H, SAMD14, SAPCD1, SBK1, SBSPON, SCAMP5, SCN2A, SCN4B, SCRT1, SCRT2, SEL1L, SEPTIN3, SEPTIN5, SESN2, SEZ6L2, SH3GL2, SHANK1, SHANK2, SHC2, SHISA7, SHISA8, SLC12A5,
SLC17A7, SLC22A17, SLC22A23, SLC22A31, SLC32A1, SLC45A1, SLC4A10, SLC4A3, SLC6A1, SLC6A17, SLC6A7, SLC8A2, SNAP25, SNAP91, SNCB, SNCG, SNPH, SOHLH1, SORCS3, SOWAHA, SOX8, SPHKAP, SPOCK2, SPOCK3, SPRN,
SPTBN2, SPTBN4, SRCIN1, SRMS, SRRM3, STK24, STMN3, STMN4, STON1, STON2, STX1A, STX1B, STYK1, SULT4A1, SUSD4, SYN1, SYN2, SYNGR3, SYNPR, SYP, SYT3, SYT4, SYT7, TAFA1, TBC1D2B,
TCEAL6, TCF25, TEF, THSD7A, TIAL1, TIE1, TMEM132E, TMEM151A, TMEM151B, TMEM178A, TMEM179, TMEM198, TMEM235, TMEM240, TMEM278, TMEM59L, TMEM63C, TMSB15A, TMX4, TNXB, TPPP, TSSK4, TSSK6, TTBK1, TTC9B,
TUBB4A, TYRO3, UBN2, UNC5A, USP39, VGF, VRK1, VSTM2B, VSTM2L, VWA5B2, WDR97, WHR1, XKR7, ZBTB22, ZCCHC12, ZDHHC11B, ZFYVE28, ZNF488, ZNF521, ZNF594, ZNF653, ZNF707
